GO term: RNA-DNA hybrid ribonuclease activity
Species: Danio rerio
Database: Gene Ontology annotations
Description: Catalysis of the endonucleolytic cleavage of RNA in RNA-DNA hybrids to 5'-phosphomonoesters.
Identifier: GO:0004523
Synonyms: calf thymus ribonuclease H activity; ribonuclease H activity; RNase H activity
Parent terms: is a RNA endonuclease activity producing 5'-phosphomonoesters, hydrolytic mechanism
Aspect: molecular function
Evidence codes: IBA biological aspect of ancestor; IEA electronic annotation

Genes annotated directly (3):
- rnaseh1 (ribonuclease H1): enables, IEA; IBA
- fen1 (flap structure-specific endonuclease 1): enables, IBA
- zgc:110269 (zgc:110269): enables, IBA

Genes annotated directly: enables, IEA (6):
- gng2 (G protein subunit gamma 2)
- hspa12b (heat shock protein family A (Hsp70) member 12B)
- thy1 (Thy-1 cell surface antigen)
- im:7147916 (im:7147916)
- cuzd1.1 (CUB and zona pellucida like domains 1, tandem duplicate 1)
- si:dkey-150i13.2 (si:dkey-150i13.2)
